Organism: Danio rerio
Source: ZFIN single-gene phenotypes, by affected structure or process
Aspect: biological process

Genes whose perturbation gives this phenotype (1):
- rax (retina and anterior neural fold homeobox): (disrupted) rx3<ne2611/ne2611>; zf460Tg ZDB-PUB-130918-20; (disrupted) rx3<ne2611/ne2611> ZDB-PUB-130918-20

Phenotype: eye field cell fate commitment involved in camera-type eye formation
The commitment of neurectodermal cells to cells of the eye field and their capacity to differentiate into eye field cells. Eye field cells are neurectodermal cells that will form the optic placode.
Identifier: GO:0060898
Parent terms: is a cell fate commitment involved in pattern specification; part of lens placode formation involved in camera-type eye formation; part of neural plate regionalization
